T5b neuron
Drosophila melanogaster, Alliance of Genome Resources curated wild-type expression

T5 neuron with its lobula plate arbor in layer 2 (Fischbach and Dittrich, 1989). It responds to motion in a diagonal back-to-front direction (Henning et al., 2022).

Identifier: FBbt:00003738
Synonyms: T neuron T5b; T5b
Parent terms: is a T5 neuron

Genes expressed here (1):
- grn (grain): (adult stage, in situ reporter) PMID:32238425
